Factor: lin-13 (Zinc finger protein lin-13)
Species: Caenorhabditis elegans
Database: ChIP-Atlas target genes
Method: ChIP-seq peaks within 1 kb of the transcription start site, averaged over public experiments; at most 1,000 genes are listed

Genes ranked by mean peak score (1000):
tasp-1, rnf-113, K01G5.10, rpl-3, rpl-35, cdc-48.1, frm-5.2, K11H12.8, syf-2, K04G7.1, rpl-15, K11H12.1, cgh-1, C07H6.9, Y39B6A.43, sap-140, gsox-1, K09B11.4, prx-1, mgrn-1, eelo-2, rpl-18A, cyc-2.1, Y17G9B.5, mog-4,
cox-5A, spcs-3, K12H4.5, K12H4.3, set-16, drr-2, iff-2, F54C9.14, serp-1.1, rps-19, hsr-9, ska-3, rps-12, tra-3, dld-1, nspg-9, ntl-11, rps-20, ndk-1, ekl-4, cert-1, set-21, rpl-7A, cmtr-1, W09C5.12,
ttc-7, sec-61.G, F32D8.7, F32D8.13, cox-6B, nduc-2, Y71H2AM.20, C26H9A.3, rps-28, Y41D4B.4, ddp-1, K07C5.3, K07C5.13, C55C3.8, C53C11.4, nrde-2, atad-3, C06A1.6, Y80D4G.2, puf-9, atat-2, rpl-12, lin-54, ZK1053.2, rps-3A,
ifet-1, lin-9, rab-18, par-2, kbp-4, eel-1, ZK1248.17, H41C03.3, tba-1, cox-5B, jtr-1, Y77E11A.7, cnk-1, gpap-1, scpr-1, rpl-37A, bop-1, T01A4.9, K12H4.6, C24H12.4, clec-9, egg-5, prp-19, emb-1, K10D2.5,
tag-340, nhl-2, vps-39, zen-4, icd-2, hsp-60, Y22D7AL.10, cpsf-1, sco-1, C01F1.6, wwp-1, rps-23, dpm-3, rpl-11.2, fbxa-90, efl-1, tim-1, Y75B8A.23, his-37, C50F4.6, ntl-2.1, lin-13, T27A8.7, rml-4, B0511.11,
mec-6, K08F11.1, mex-1, ZC262.7, Y62E10A.3, trf-2, mig-5, cct-1, wapl-1, lin-36, rfc-4, eef-1A.1, Y87G2A.18, Y87G2A.1, tba-2, C47B2.2, spd-5, npp-6, C53H9.4, egl-30, C34C12.8, npp-8, imb-3, rab-7, W03C9.5,
unc-82, mcrs-1, atp-1, nlp-4, F59C6.18, rpl-22, ify-1, cct-8, Y55F3AR.2, sec-61.B, tbc-14, W02D3.4, W02D3.13, rps-15A, polh-1, supr-1, dnj-28, top-2, npp-3, hat-1, M03C11.3, atg-3, wip-1, larp-1, T02E1.2,
trap-3, cept-2, rpa-2, eif-3.C, cbp-1, smr-1, fbxb-58, fbxl-2, htz-1, crt-1, C32D5.11, gstk-1, ZK1307.1, rpl-31, ins-39, abcf-2, T27E9.2, ego-2, Y53H1C.3, wrt-5, wago-4, F58G1.2, malt-1, ceh-38, bag-1,
rps-24, Y53C12A.6, mrpl-15, unc-85, Y51B9A.5, pola-1, Y47D3A.1, pinn-1, F44E7.4, F36A2.7, vig-1, hsp-3, C15H9.5, fubl-2, eef-2, clsp-1, K08D8.6, K08D8.1, T26A8.4, pdtf-1, pde-12, ubql-1, pdi-3, mrck-1, ins-13,
taf-12, rbc-2, mdt-19, ndua-8, Y54F10AM.15, dot-1.1, Y62F5A.12, C34B7.1, rpl-14, tub-2, wee-1.3, Y53C12A.11, Y47H10A.4, npp-18, fust-1, enu-3.1, smrd-1, Y57G11C.8, maa-1, C18D11.3, apb-1, set-25, eef-1G, ctf-4, Y54B9A.1,
pck-2, hsp-90, F17E5.2, C47E8.4, C47E8.11, mrpl-28, Y73F8A.26, Y59A8B.24, Y41E3.13, dnsn-1, polk-1, gpr-1, lin-15B, epg-9, gldi-8, Y41D4A.4, swsn-3, plrg-1, pabp-2, marc-3, vps-72, C17E4.11, cls-2, R107.5, Y94H6A.3,
snx-13, F09E5.8, Y48G1C.8, nhr-47, dnj-19, Y105C5B.19, ubc-7, H05C05.2, his-68, his-67, alg-5, rpb-11, F37F2.2, ubc-6, aka-1, F39E9.14, F53A3.7, Y47H9C.12, hrpu-2, gmps-1, cap-2, gex-3, B0205.9, nra-2, lin-53,
thoc-7, ehs-1, lgg-1, mrps-28, tre-1, dad-1, Y39G8B.2, sri-5, pqn-59, hsp-12.3, F38E11.9, H14E04.2, fdx-2, F40E3.3, pqn-51, K11D12.14, snr-4, C24H11.2, C24H11.1, epg-7, R06C1.4, F46H5.2, F20D12.12, Y119C1B.10, D1007.15,
ubc-9, F29B9.7, F29B9.5, hex-3, fbxb-85, tmie-1, sre-47, attf-2, F09G2.2, nhr-87, nhr-146, sqd-1, F33H2.3, moc-6, wve-1, dnj-9, snt-5, ZC204.13, F22D6.9, F22D6.8, ttll-4, trap-2, ile-2, mai-2, B0546.4,
Y105E8A.14, W01G7.4, F57A10.2, czw-1, ZK1248.4, F13H8.2, nep-18, eef-1A.2, Y18D10A.4, rsr-1, rps-16, mut-15, fib-1, vha-8, citk-1, C17H12.2, unc-108, Y73B6BL.29, pcn-1, usp-39, mecr-2, Y41D4A.6, lin-7, Y54G11A.9, Y54G11A.17,
elof-1, ostb-1, cpt-2, C08F8.9, F48A11.4, mrpl-37, lin-38, hel-1, C26D10.4, lam-1, W03F8.4, tmem-107, rps-26, mrps-7, Y57G11C.3, T10B5.4, rsp-2, rsp-1, Y54G11A.2, haf-3, rpn-3, hsp-110, eif-3.B, cdk-7, ccar-1,
lig-4, rps-10, tmem-39, Y25C1A.8, rpl-41.2, rpl-41.1, fbxa-75, spcs-2, mrg-1, F33H2.8, ztf-7, F56G4.6, gnrr-1, rps-15, F36A2.9, set-26, tsr-2, glit-1, dnj-14, klp-13, uggt-1, simr-1, C06A5.3, bmy-1, F09E5.11,
fahd-1, ceh-39, T26C11.9, dnj-13, F54D5.9, Y39E4B.6, klc-1, best-13, lin-46, R186.8, R186.3, Y55B1AR.2, pdhk-2, rpl-13A, lias-1, rsp-6, C33H5.13, Y45G5AM.9, atx-2, ecps-1, hsp-1, eif-2Bgamma, clec-196, T07A9.14, rpl-5,
col-38, pfd-1, F01G4.6, pdi-6, dpy-23, C09E9.1, Y20F4.8, cup-14, swp-1, rpl-23, pkhm-2, ints-8, uda-1, Y105C5A.1272, Y105C5A.1268, exos-3, R12B2.7, bet-2, ash-2, nosr-1, akap-17A, clk-2, C07H6.2, cpz-1, C14A11.9,
ndub-8, rcat-1, set-4, Y56A3A.7, pcyt-2.1, gst-27, gst-26, ears-2, uncp-18, asb-2, ppm-1.A, spe-15, vamp-8, sma-4, tba-7, kin-29, col-72, mrpl-55, F02E9.5, hrpa-1, F26F2.7, imp-2, enpl-1, ZC506.1, rpb-6,
dohh-1, F13D12.8, rfp-1, R05D3.8, mtm-3, mans-3, atg-10, rab-5, nmat-2, rilp-1, B0284.3, smc-5, vps-4, C24B9.3, trap-1, klp-6, prp-8, bath-42, Y110A7A.21, Y110A7A.15, F59A6.11, fbxa-83, sec-15, C28G1.2, tomm-20,
sre-40, srh-128, Y48G10A.2, eef-1B.1, aco-2, W04A8.6, F08G2.5, C41H7.2, prp-40, sti-1, Y43F8C.3, wbp-4, mob-2, cct-7, K02D10.8, Y41C4A.9, Y1A5A.1, clu-1, mcm-4, Y39G10AR.32, uev-1, F39B2.3, vps-37, rbm-3.2, rbm-3.1,
C09E7.7, gtsf-1, seip-1, rbm-39, agt-2, F09E5.3, Y61A9LA.3, Y8A9A.2, ubxn-2, hsp-6, C37H5.5, rpsa-1, rbg-3, B0393.8, rbd-1, T23F6.3, vps-32.1, icd-1, C56C10.7, nhr-48, F58D5.5, sup-9, nspf-1, rnh-2, clec-126,
Y54F10BM.9, gtf-2F2, samt-1, manf-1, rpl-6, rps-17, ppm-2, lin-59, clc-31, C46F11.4, pqn-21, nhr-142, F44E7.9, rpl-10a, Y71F9AL.9, col-71, C47G2.4, F16B12.6, trm-2A, enee-1, phm-2, haf-9, taf-10, K03B4.2, nhr-163,
mek-5, C37A2.8, ZK1320.9, cyn-3, otub-2, Y116F11B.8, epn-1, cnc-7, T04D3.8, F54D12.7, nduf-2.2, dlc-1, pole-3, sar-1, C32D5.8, smu-1, C06H5.14, T13C5.6, mcm-3AP, C14F11.7, strm-1, clec-169, Y71G12A.5, C18B12.4, F37B4.15,
egas-1, atp-2, C34E10.12, C34E10.10, npp-20, mak-2, F44E5.4, mfsd-13.1, imb-1, Y43F8B.2, sym-4, C04A2.15, his-42, nhr-193, hxk-3, F16G10.9, F34D10.9, pqn-70, gly-9, M02F4.2, tag-280, spc-1, kin-19, edc-4, Y53F4B.26,
gcy-11, C30G4.4, hmgs-1, F25B4.4, mzt-1, enu-3.3, mrps-21, jmjd-1.2, F29B9.11, ari-1.4, ufbp-1, hrpk-1, nhr-241, Y105C5A.1, cye-1, C27C12.4, C27C12.1, zfp-3, cpf-2, hxk-2, cdk-9, ben-1, T22H2.4, mdt-8, phip-1,
cids-2, rps-27A, F47D12.9, eif-2A, mes-2, C04A11.5, usp-4, unc-16, his-24, unc-76, F28H1.5, srx-93, Y53F4B.11, anmt-2, pafo-1, vha-1, sqv-3, fau-1, rpl-39, ipla-6, C26F1.3, gcn-1, Y57G11C.22, rpb-3, pas-4,
F10E7.2, agns-1, snr-6, Y49E10.16, M162.15, hinf-1, F08G2.4, vps-51, lin-35, ZK1098.12, W03D8.3, ZK792.1, rps-4, Y43B11AR.3, F54D12.9, hpr-17, Y45F10C.1, T07F10.3, smim-14, rpl-36A, nuo-1, ddx-46, C09H10.4, ssup-72, ptr-22,
atg-9, aqp-9, srh-246, Y32B12B.2, Y32B12B.1, mnk-1, spas-1, lsm-6, sor-3, pcmd-1, dhhc-7, lelo-2, Y46E12BL.2, pcbd-1, hrde-4, sop-3, scpl-3, lin-17, M70.1, klp-18, cogc-2, rsl-24D1, fbxb-100, lem-4, Y55F3BR.11,
F10E9.7, F10E9.5, F10E9.4, his-54, his-53, his-52, his-51, his-22, his-21, his-20, his-19, AH10.2, unc-103, Y49F6B.2, mdt-26, zwl-1, pcaf-1, C36B1.9, zip-1, wdr-46, fbxb-112, pod-2, ndab-2, drap-1, hmg-20,
fbxa-199, mdf-2, zip-2, ubq-2, frg-1, ZK1010.2, F43G9.8, F43G9.21, wshc-2, fbxa-215, clh-1, F32A11.1, nud-1, cox-4, nduv-3, W09B6.4, lnkn-1, famh-136, rocf-1, pqn-71, sec-3, pcrg-1, W04C9.4, E04F6.6, R13A5.7,
atp-3, F27C1.2, Y55F3AM.9, K11D2.4, pin-2, Y67H2A.2, tmed-10, lgc-26, hlh-11, reps-1, Y39B6A.37, sac-2, knl-1, W01A11.1, C02F5.2, C02F5.10, chaf-2, Y71G12B.30, nbet-1, figl-1, Y59E9AL.36, nop-1, nono-1, vps-60, ptc-3,
F41E6.15, srt-28, brc-1, marc-5, btb-14, tos-1, C26B2.7, kgb-1, T07A9.12, ift-43, fut-3, elks-1, ZC262.4, spat-2, Y53F4A.2, pir-2, T10B5.3, Y38E10A.24, Y38E10A.22, T28B8.1, smgl-2, lgc-46, rnp-2, K08D10.13, gcy-19,
taf-3, R04F11.5, R04F11.2, Y55F3AM.11, thum-1, hst-2, zfr-1, B0205.1, denn-4, pak-2, C45B11.9, C45B11.8, Y37D8A.4, rab-19, Y62E10A.23, Y62E10A.20, umps-1, Y41E3.1, wht-2, Y39B6A.3, C10C6.13, pacl-1, C14A4.6, sec-24.1, C15C6.3,
pph-4.1, Y75B8A.31, dnj-11, F38A5.2, snt-2, rps-29, ldp-1, vha-12, pqn-80, F43C11.6, tag-281, T24B8.3, R11.4, E01B7.2, C06H5.8, rpl-38, ufd-3, gly-6, C05C10.5, lin-23, Y73F8A.14, pdr-1, mdt-29, cyk-4, Y97E10AR.6,
ipla-1, catp-7, ptp-1, Y116F11A.3, dpy-21, npp-13, Y53F4B.7, C08E8.10, F28H6.4, prde-1, algn-5, mac-1, mdt-15, R12B2.6, R12B2.13, daf-14, rnp-6, rde-10, rpl-7, rab-11.1, gcy-33, cpr-9, mrpl-45, his-62, his-61,
Y119D3B.12, sms-5, Y37F4.7, ubxn-3, rme-4, hrpr-1, ruvb-2, T22D1.18, rpl-18, gphr-1, gex-4, tag-65, ccz-1, nssp-50, npp-14, cel-1, his-65, his-57, his-47, nol-10, cct-6, alh-9, F56F11.1, chc-1, Y53G8AM.8,
dbd-12, F56A8.9, jhdm-1, phb-2, prel-3, ooc-5, pfd-3, Y62H9A.7, fbxa-79, gei-4, sms-2, glr-6, arr-1, epc-1, Y111B2A.12, aipl-1, T25D1.3, C35E7.9, Y53F4B.9, Y37H2A.12, szy-20, trm-61A, C18E9.5, Y73F8A.15, par-1,
T28B11.1, R148.3, C50E3.7, rpl-9, mrt-2, lpd-7, gvd-1, rsp-4, ndx-6, B0261.9, clc-23, smg-8, nsun-5, let-70, atg-7, aps-3, osgn-1, klp-7, cyc-1, hrpu-1, pbs-1, vrp-1, Y54G2A.28, unc-31, rbg-1
